Relations of Homo sapiens CCR10 in curated interaction databases, through Pathway Commons

CCR10 interacts with ACTB (IntAct) [PMID 26941067]; ANXA2 (IntAct) [PMID 26941067]; ARPC3 (IntAct/BioGRID) [PMID 32296183]; CCL19 (HPRD) [PMID 10706668]; CCL2 (HPRD) [PMID 9364936]; CCL25 (HPRD) [PMID 10706668]; CCL27 (DIP/HPRD) [PMID 10725697, 10781587]; CCL28 (HPRD) [PMID 10781587]; CCL7 (HPRD) [PMID 9364936]; CCR7 (HPRD) [PMID 10706668]; CXCL12 (DIP) [PMID 10725697]; CXCL13 (HPRD) [PMID 10706668]; FYN (IntAct) [PMID 17474147]; GRB2 (IntAct) [PMID 17474147]; NCK1 (IntAct) [PMID 17474147]; PRRC2A (BIND/IntAct/BioGRID/HPRD) [PMID 14667819]; RIGI (BioGRID) [PMID 32513696]; S100A10 (IntAct) [PMID 26941067].